Organism: Homo sapiens
Source: Harmonizome dataset DISEASES Text-mining Gene-Disease Association Evidence Scores
Set type: disease
Association: gene-disease associations from automated text-mining of biomedical literature
Measurement: association by text-mining

Genes (119):
- ABCB11 (ATP binding cassette subfamily B member 11)
- ATP8B1 (ATPase phospholipid transporting 8B1)
- ABCB4 (ATP binding cassette subfamily B member 4)
- SLC25A13 (solute carrier family 25 member 13)
- NR1H4 (nuclear receptor subfamily 1 group H member 4)
- ALPG (alkaline phosphatase, germ cell)
- ALPP (alkaline phosphatase, placental)
- ALPL (alkaline phosphatase, biomineralization associated)
- GGT1 (gamma-glutamyltransferase 1)
- SLC10A1 (solute carrier family 10 member 1)
- UTP4 (UTP4 small subunit processome component)
- CYP7A1 (cytochrome P450 family 7 subfamily A member 1)
- GOT1 (glutamic-oxaloacetic transaminase 1)
- GGT2P (gamma-glutamyltransferase 2, pseudogene)
- GOT2 (glutamic-oxaloacetic transaminase 2)
- ABCC4 (ATP binding cassette subfamily C member 4 (PEL blood group))
- ABCC2 (ATP binding cassette subfamily C member 2)
- SLC25A37 (solute carrier family 25 member 37)
- ABCC3 (ATP binding cassette subfamily C member 3)
- NR1I3 (nuclear receptor subfamily 1 group I member 3)
- ASS1 (argininosuccinate synthase 1)
- NR0B2 (nuclear receptor subfamily 0 group B member 2)
- SLC10A2 (solute carrier family 10 member 2)
- ATP8B2 (ATPase phospholipid transporting 8B2)
- CDC50B (cell division cycle 50 P4-ATPase accessory subunit B)
- SLCO1B1 (solute carrier organic anion transporter family member 1B1)
- VPS33B (VPS33B late endosome and lysosome associated)
- ATP8B3 (ATPase phospholipid transporting 8B3)
- MARS1 (methionyl-tRNA synthetase 1)
- BAAT (bile acid-CoA:amino acid N-acyltransferase)
- ATP8B4 (ATPase phospholipid transporting 8B4 (putative))
- SLCO1C1 (solute carrier organic anion transporter family member 1C1)
- GPBAR1 (G protein-coupled bile acid receptor 1)
- SLCO4A1 (solute carrier organic anion transporter family member 4A1)
- NR1I2 (nuclear receptor subfamily 1 group I member 2)
- HIVEP1 (HIVEP zinc finger 1)
- JAG1 (jagged canonical Notch ligand 1)
- MARCHF6 (membrane associated ring-CH-type finger 6)
- ALB (albumin)
- LCAT (lecithin-cholesterol acyltransferase)
- DNAH8 (dynein axonemal heavy chain 8)
- AP1S1 (adaptor related protein complex 1 subunit sigma 1)
- ATP8A1 (ATPase phospholipid transporting 8A1)
- SLC51B (SLC51 subunit beta)
- CYP7B1 (cytochrome P450 family 7 subfamily B member 1)
- ERP29 (endoplasmic reticulum protein 29)
- ATP11C (ATPase phospholipid transporting 11C (ATP11C blood group))
- ENTPD3 (ectonucleoside triphosphate diphosphohydrolase 3)
- DHRS9 (dehydrogenase/reductase 9)
- CYP8B1 (cytochrome P450 family 8 subfamily B member 1)
- ATP8A2 (ATPase phospholipid transporting 8A2)
- AQP8 (aquaporin 8)
- LAP3 (leucine aminopeptidase 3)
- NT5C3A (5'-nucleotidase, cytosolic IIIA)
- LIN37 (lin-37 DREAM MuvB core complex component)
- FGF19 (fibroblast growth factor 19)
- KIFC3 (kinesin family member C3)
- ABCB1 (ATP binding cassette subfamily B member 1)
- RXRA (retinoid X receptor alpha)
- BLOC1S3 (biogenesis of lysosomal organelles complex 1 subunit 3)
- ENPP2 (ectonucleotide pyrophosphatase/phosphodiesterase 2)
- SLC27A5 (solute carrier family 27 member 5)
- CCBE1 (collagen and calcium binding EGF domains 1)
- NT5E (5'-nucleotidase ecto)
- SLC6A20 (solute carrier family 6 member 20)
- GCOM1 (GCOM1, MYZAP-POLR2M combined locus)
- LPCAT1 (lysophosphatidylcholine acyltransferase 1)
- LPCAT3 (lysophosphatidylcholine acyltransferase 3)
- MYO5B (myosin VB)
- F2 (coagulation factor II, thrombin)
- GPR176 (G protein-coupled receptor 176)
- HLA-DPA1 (major histocompatibility complex, class II, DP alpha 1)
- SLCO1B3 (solute carrier organic anion transporter family member 1B3)
- SLCO1A2 (solute carrier organic anion transporter family member 1A2)
- XYLT2 (xylosyltransferase 2)
- LPCAT2 (lysophosphatidylcholine acyltransferase 2)
- CELA1 (chymotrypsin like elastase 1)
- CELA3B (chymotrypsin like elastase 3B)
- RELT (RELT TNF receptor)
- ITPR2 (inositol 1,4,5-trisphosphate receptor type 2)
- ABCG8 (ATP binding cassette subfamily G member 8)
- SMPD3 (sphingomyelin phosphodiesterase 3)
- TJP1 (tight junction protein 1)
- RAB11A (RAB11A, member RAS oncogene family)
- FABP6 (fatty acid binding protein 6)
- FOXA2 (forkhead box A2)
- AFP (alpha fetoprotein)
- ESR2 (estrogen receptor 2)
- SCO1 (synthesis of cytochrome C oxidase 1)
- TNFRSF21 (TNF receptor superfamily member 21)
- PEX2 (peroxisomal biogenesis factor 2)
- ABO (ABO, alpha 1-3-N-acetylgalactosaminyltransferase and alpha 1-3-galactosyltransferase)
- AKR7A3 (aldo-keto reductase family 7 member A3)
- LIPC (lipase C, hepatic type)
- TTC34 (tetratricopeptide repeat domain 34)
- ENTPD1 (ectonucleoside triphosphate diphosphohydrolase 1)
- CCDC27 (coiled-coil domain containing 27)
- POR (cytochrome p450 oxidoreductase)
- PEMT (phosphatidylethanolamine N-methyltransferase)
- GABRD (gamma-aminobutyric acid type A receptor subunit delta)
- SYVN1 (synoviolin 1)
- GABRA2 (gamma-aminobutyric acid type A receptor subunit alpha2)
- DLAT (dihydrolipoamide S-acetyltransferase)
- CARM1 (coactivator associated arginine methyltransferase 1)
- EPHX1 (epoxide hydrolase 1)
- POLB (DNA polymerase beta)
- CYP3A4 (cytochrome P450 family 3 subfamily A member 4)
- SEMA6C (semaphorin 6C)
- PPARA (peroxisome proliferator activated receptor alpha)
- SULT2A1 (sulfotransferase family 2A member 1)
- PLD2 (phospholipase D2)
- CSH1 (chorionic somatomammotropin hormone 1)
- ABCC1 (ATP binding cassette subfamily C member 1 (ABCC1 blood group))
- TJP2 (tight junction protein 2)
- HLA-E (major histocompatibility complex, class I, E)
- HEXD (hexosaminidase D)
- SLC22A8 (solute carrier family 22 member 8)
- CSH2 (chorionic somatomammotropin hormone 2)
- LPA (lipoprotein(a))

Gene set: intrahepatic cholestasis
Xref MGI. (Human Disease Ontology, DOID_1852)
